Organism: Homo sapiens
Source: DisGeNET, all sources
Class: Finding

Score 0.1 to 0.3 (50):
- ACTL6A (actin like 6A)
- CHAT (choline O-acetyltransferase)
- COL5A1 (collagen type V alpha 1 chain)
- FOXG1 (forkhead box G1)
- MTOR (mechanistic target of rapamycin kinase)
- GRIN2B (glutamate ionotropic receptor NMDA type subunit 2B)
- H3-3A (H3.3 histone A)
- MECP2 (methyl-CpG binding protein 2)
- MIPEP (mitochondrial intermediate peptidase)
- KMT2A (lysine methyltransferase 2A)
- NOTCH2 (notch receptor 2)
- PPP3CA (protein phosphatase 3 catalytic subunit alpha)
- RAD21 (RAD21 cohesin complex component)
- RPS6KA3 (ribosomal protein S6 kinase A3)
- SCN8A (sodium voltage-gated channel alpha subunit 8)
- SLC20A2 (solute carrier family 20 member 2)
- SMARCB1 (SWI/SNF related BAF chromatin remodeling complex subunit B1)
- ABCC8 (ATP binding cassette subfamily C member 8)
- SLC35A2 (solute carrier family 35 member A2)
- PCGF2 (polycomb group ring finger 2)
- SMC1A (structural maintenance of chromosomes 1A)
- DNAH11 (dynein axonemal heavy chain 11)
- TMEM94 (transmembrane protein 94)
- DEAF1 (DEAF1 transcription factor)
- SRCAP (Snf2 related CREBBP activator protein)
- AFG3L2 (AFG3 like matrix AAA peptidase subunit 2)
- ZNF292 (zinc finger protein 292)
- RHOBTB2 (Rho related BTB domain containing 2)
- CLASP1 (cytoplasmic linker associated protein 1)
- ADNP (activity dependent neuroprotector homeobox)
- AUTS2 (activator of transcription and developmental regulator AUTS2)
- ANKRD11 (ankyrin repeat domain 11)
- PHIP (PHIP subunit of CUL4-Ring ligase complex)
- CHD7 (chromodomain helicase DNA binding protein 7)
- HDAC8 (histone deacetylase 8)
- ALG1 (ALG1 chitobiosyldiphosphodolichol beta-mannosyltransferase)
- GATAD2B (GATA zinc finger domain containing 2B)
- ALG8 (ALG8 alpha-1,3-glucosyltransferase)
- ALG13 (ALG13 UDP-N-acetylglucosaminyltransferase subunit)
- UBA5 (ubiquitin like modifier activating enzyme 5)
- UTP23 (UTP23 small subunit processome component)
- TUBB6 (tubulin beta 6 class V)
- TBCK (TBC1 domain containing kinase)
- NACC1 (nucleus accumbens associated 1)
- IRAK1BP1 (interleukin 1 receptor associated kinase 1 binding protein 1)
- FAM120AOS (family with sequence similarity 120 member A opposite strand)
- ASXL1 (ASXL transcriptional regulator 1)
- LAMA1 (laminin subunit alpha 1)
- RNU4ATAC (RNA, U4atac small nuclear)
- NPHP3-ACAD11 (NPHP3-ACAD11 readthrough (NMD candidate))

Disease: Acid reflux
UMLS: C4317146
